Relations of Homo sapiens DUSP10 in MSigDB transcription factor motif sets, through Pathway Commons

DUSP10 has its expression controlled by ATF3; CUX1; FOXA1; FOXF2; HNF1A; IRF1; IRF2; IRF8; LEF1; MEF2A; NF1; NR3C1; PBX1; PGR; PITX2; POU2F1; POU3F2; RXRB; SRF; STAT1; STAT2; TAL1; TCF3; TCF4; YY1.